Organism: Mus musculus
Source: CellMarker 2.0
Tissue: Gonad
Condition: normal

Marker genes (1):
- Pecam1 (platelet/endothelial cell adhesion molecule 1): experiment (PMID 9382843)

Cell type: Endothelial cell, Gonad
Cell Ontology: CL:0000115
Papers: Male-specific cell migration into the developing gonad. Current biology : CB 1998 (PMID 9382843)
